# EN1 (engrailed homeobox 1)

Organism: Homo sapiens
Source: ChEA3 tissue library, retina
Content: genes co-expressed with the factor in samples of this tissue

Co-expressed genes (300):
RP11-495P10.4, SSU72L4, MTND3P1, ATP5F1EP1, RP11-357E16.1, UBL4B, RP11-775A1.2, PMM2P1, DBIP2, CH507-9B2.2, GAL, AC092570.1, RP11-144G6.13, EN2, OOSP1P1, ENPP7, RP11-736N17.9, RP11-263F14.3, RP3-406C18.1, MRPS35P3, HOXA10-HOXA9, RAP2CP1, TLX3, PASD1, ASS1P1,
AC009133.22, CH17-38B12.4, RP11-495P10.9, PRR23A, OR4A19P, RP11-666O2.4, RP11-748H22.1, OR7E103P, MAGEB17, RP11-313M3.1, HYAL1, MAGEB6, AKAP8P1, BST2, VMO1, ALPP, CALHM3, PCSK9, RP11-470B22.1, AC005357.1, PRSS21, PI16, LAMC3, FZD10, PAGE1,
WBP1LP12, RP1-4G17.5, RRM1, OSBPL5, MISP, IGHV1OR15-4, RP11-361C13.1, ALPI, C11orf86, S100P, RP11-589M2.1, CT83, HOXA11, RP11-460N20.3, RP1-85D24.1, PSCA, MAGEB2, AC016577.1, KCNK15, TDRD10, MAGEA3, ALPG, RP11-726G23.2, FTH1P19, HOXC11,
RPL18P13, MAGEA6, P4HA3, RP1-27C22.1, HOXA13, UNG, PTGDR, SLC12A3, FOXN1, RNF182, CPS1, CYCSP41, ART1, RP5-996D20.3, ABCC2, COL4A6, CTC-295J13.3, HAPLN1, SPINK6, SLF1, AL022344.2, RP11-599B13.9, AC087762.1, LGALS9B, RPS24P17,
AC010184.1, DLX3, PITX1, HOXA10, FOXD3, RP11-350O14.18, RNY4P13, TPT1P12, PTMAP4, DUSP9, CCN5, H2AC19, CTD-2509G16.1, SSU72P6, EPGN, NUP62CL, SNX18P2, PTGES, S1PR3, POU2AF2, H3C15, H3C14, ECEL1P3, RP11-934B9.3, OFD1P2Y,
SLC27A2, EPPK1, TIMP1, RP11-348A7.1, AC024162.2, GDA, PZP, MSLNL, FGF19, CTD-2015B23.2, EVPLL, H3C13, TLE6, HPDL, LEUTX, STUM, RNF10P1, SMOC1, SSU72L2, SAA3P, LY6K, HOXC10, S100A4, ANO1, OXCT1,
CBX2, SLC43A3, SPINK13, MEDAG, RAB31, OLFML3, GABRE, AP001331.1, MGP, CTD-2138O14.1, HEY1, NKX2-3, SIT1, HOXC13, PDE1A, RARRES2P11, MCRIP2P1, H4C9, CH17-8C20.4, PKP3, TNFSF9, COL14A1, ATOH7, AC006130.4, NPY4R,
RP11-432M8.11, TINCR, RP11-216L13.21, HOXA6, AC114755.7, TMSB4X, MCM2, RP3-347M6.3, UBE2DNL, H3C4, H1-1, HOXC5, SNRPCP5, SLC25A24P1, CFD, AC002366.3, RP11-471M2.4, ANKRD60, FAM8A4P, GLP2R, CLDN7, ESM1, PTCHD3P3, DNMT3L, MAGEA9,
PRAMEF2, SVEP1, RP11-155N3.4, BASP1, TMEM238, PRRX2, TESC, TNFSF11, H3C10, AC124944.4, ZFHX3, SLC7A5P2, ADPRHL1, RP11-810P12.1, PNKDP1, EFNA3, TEX26, RP11-407N17.2, ACAT2, CBY3, AC005237.2, GJB3, RP11-141C7.5, FAM156A, MYPN,
NXPE2, PAGR1, RHOV, CAPG, CLEC4G, SOX17, RP11-433C9.3, MAPK15, NPY4R2, GAP43, FGL1, GPATCH4, EIF1P4, SPIN2B, NDUFA5P8, GALP, NAP1L4, RP11-432M8.12, H2AC12, CXorf51A, RP11-434D2.10, EVX1, AC004062.2, RP11-1006G14.3, RP11-864G5.8,
CPXM1, IGHV1-24, RPL36AP55, FNDC5, FBLN1, CICP2, IGHE, MSLN, MYZAP, PLAGL1, POM121L9P, H2AJ, TEKTIP1, CCNA1, FDPS, SLC18A2, RP11-748L13.7, NKAIN1, RP11-762N20.1, KDM1A, MFSD12, CDYL2, CTB-159G17.4, LGR6, HCRT,
RP11-432M8.17, CSN1S1, SERTM2, PRR25, TFRC, RPS2P25, IGFL1P1, PDHA1, TEKT1, RP11-718M20.5, RP11-23J9.6, SYT7, MRPL42P4, H4C14, FIBIN, PRPH, RPS26P5, FEN1, RPL37, CD70, HMX3, PUDPP2, SLIT1, H4C11, MAP2K6
